ZDHHC4 (Homo sapiens): relations recorded in curated interaction databases

ZDHHC4 interacts with CLDND1 (IntAct/BioGRID) [PMID 32296183]; DRD2 (IntAct/BioGRID) [PMID 28298427]; MAVS (BioGRID) [PMID 33961781]; SMAD3 (HPRD) [PMID 15527767]; TRARG1 (BioGRID) [PMID 32296183]; UBQLN1 (BioGRID) [PMID 33961781]; ZFAND2B (BioGRID) [PMID 33961781].